Set: cp2
Organism: Homo sapiens
Source: Harmonizome dataset GeneRIF Biological Term Annotations
Set type: biological term
Association: gene-biological term associations from literature-supported statements describing functions of genes
Measurement: association by literature curation

Genes (12):
- AR (androgen receptor)
- DGCR8 (DGCR8 microprocessor complex subunit)
- ELAVL1 (ELAV like RNA binding protein 1)
- GATA1 (GATA binding protein 1)
- PCBP1 (poly(rC) binding protein 1)
- PCBP2 (poly(rC) binding protein 2)
- RNF2 (ring finger protein 2)
- SOX3 (SRY-box transcription factor 3)
- SRY (sex determining region Y)
- TFCP2 (transcription factor CP2)
- TFCP2L1 (transcription factor CP2 like 1)
- TP53 (tumor protein p53)
